microRNA set: P02728 Arginine biosynthesis
Species: Mus musculus
Database: miEAA, miRWalk Pathways mature

microRNAs (5):
- mmu-miR-127-5p
- mmu-miR-22-3p
- mmu-miR-411-3p
- mmu-miR-470-5p
- mmu-miR-501-3p
